# North co-ordinate of home location 22704 raw

Organism: Homo sapiens
Source: Enrichr library UK Biobank GWAS v1
Set type: genes mapped to variants associated with a trait
Resource: https://www.ukbiobank.ac.uk/tag/gwas/

Genes (38):
ACTR5 BPIFC C2 CABP1 CD163 CDC37 CNTNAP5 COXFA4 DYNLL2 EXOC4 EYA2 F2R HLA-A IRX4 KDELR2 KPNA7 LINC00923 MRPS18A MYOM3 NCAM2 NRSN1 PCDH7 PJA1 POM121L12 PRDM1
RAB28 RAB3GAP1 RNASE1 SERPINA1 SLC35B3 SORCS1 SPRED1 TJP2 TMPRSS2 TTI1 UNC5B WDR17 XYLT1
